Organism: Homo sapiens
Source: CellMarker 2.0
Tissue: Skin
Condition: Squamous Cell Carcinoma

Marker genes (3):
- CD1A (CD1a molecule): experiment (PMID 32579974)
- CD207 (CD207 molecule): experiment (PMID 32579974)
- S100B (S100 calcium binding protein B): experiment (PMID 32579974)

Cell type: Langerhans cell, Skin, Squamous Cell Carcinoma
Cell Ontology: CL:0000453
Papers: Multimodal Analysis of Composition and Spatial Architecture in Human Squamous Cell Carcinoma. Cell 2020 (PMID 32579974)
